Organism: Homo sapiens
Source: Enrichr library Virus-Host PPI P-HIPSTer 2020
Set type: human proteins that interact, or are predicted to interact, with a virus or viral protein
Resource: http://phipster.org/

Genes (158):
HLA-DMA, FN1, H3C1, CBL, OR4D9, YWHAE, BAG3, CUL1, SNX1, SOX15, BRCA1, DEDD, H2AX, TPM2, YWHAZ, STX2, HSPA8, CENPT, UBC, GRB2, HSPA5, PKN1, ACTN1, SMAD3, H4C1,
YWHAH, TLN1, YWHAQ, OR5T1, KIR3DL2, GAS7, SIX4, STAT1, VPREB3, IGSF8, TPM4, FER, PKNOX2, MEIS3, SPTBN5, SCN3B, ATM, STAT3, HSPA4, ARHGAP17, MACF1, TRGV3, VSTM2B, PFAS, EPAS1,
H3-4, PTK2, H2BW1, IL2, TBK1, CEP162, ISG15, HAPLN2, BAIAP2, TAP2, Q6P2N6, PPP2CB, RBL1, SIRPB2, ESR1, FTH1, TRIM28, YWHAG, PIK3R1, IL12B, RAD23B, IGSF6, TTN, NPM1, PIK3R3,
KAT2B, PRPF40A, SUMO2, HGS, SPTBN1, CUL3, CD4, B2M, CTLA4, YWHAB, MSN, CTNNB1, PRC1, SPTAN1, GABRB3, HSP90AB1, GABRA4, CUL2, H2BC19P, ARHGEF38, SRC, PILRB, STX3, CD8A, CSE1L,
APC, DAXX, KIR3DS1, PIK3R2, SQSTM1, EZR, TPM1, MPZL3, SFN, TPM3, HIF1A, CD101, EP300, DPRX, CDK2, OR51T1, OR52E5, IGSF9, GABRB1, RBL2, RPL23A, OR6S1, ARHGEF4, LILRB2, HOXA3,
SIRPA, UBD, VSTM4, NBR1, MPZL1, LILRB1, OR10H1, TOM1L2, SPTA1, APOA4, CSNK2A1, ANXA11, RB1, THY1, CD8B, ARHGAP42, CLTC, IFIT1, GSK3B, TCERG1, PPP2CA, PLEC, PBX1, VARS1, RHOA,
TRIB3, SPTB, APP, HDX, SCN2B, VCAM1, PSMD1, CD7

Gene list: Reston ebolavirus spike glycoprotein (gene: GP)
